metal ion transport (GO:0030001)
Caenorhabditis elegans, WormEnrichr library GO Biological Process AutoRIF Predicted zscore

Set type: genes predicted for the term from their co-expression with genes already linked to it

Genes (200):
aat-5 abts-3 ace-2 acy-1 aex-3 amt-3 atgp-1 atln-2 avr-14 bam-2 bug-1 C03H5.6 C26D10.6 C34F6.10 cab-1 cal-4 camt-1 ccb-1 cccp-1 cdka-1 ceh-18 cest-19 cest-26 cfi-1 cha-1
ckr-2 clh-2 clip-1 cpna-5 daf-5 dgk-1 dgk-5 DH11.5 dlk-1 dmsr-1 dmsr-8 dop-1 dop-2 dop-5 dyc-1 dyn-1 eat-4 egl-10 egl-19 egl-2 egl-21 egl-8 exc-7 exp-2 F10E7.9
F19C6.3 F21D12.3 F28E10.1 F32B5.7 F54E4.3 F54G2.1 fmil-1 frm-3 frm-8 frpr-9 gar-1 gar-2 gbb-1 gbb-2 gfrl-1 glb-24 glb-25 glc-3 gpa-7 gpcp-1 H01G02.3 H10E21.5 hda-4 hif-1 ida-1
ilcr-1 inx-1 jip-1 jnk-1 jph-1 K05F1.6 kcc-2 kcnl-1 kin-1 kin-2 kin-29 klp-4 kvs-3 lec-3 lev-10 lfi-1 lgc-39 lgc-50 lgc-56 lim-9 lin-14 lin-18 lin-2 madd-4 marc-5
mec-1 mfsd-6 mgl-2 mgl-3 mig-39 mpz-1 mrp-1 nca-2 ncr-1 ncs-2 ncx-2 ncx-4 nep-11 nep-2 nep-21 nep-26 nhr-1 nlg-1 nlp-14 nlp-8 npr-2 npr-28 nrsn-1 nrx-1 nssp-70
olrn-1 pde-1 pde-4 pdfr-1 pef-1 pghm-1 pitp-1 plc-1 pll-1 prhg-1 ptl-1 qui-1 rab-3 rbf-1 rgs-6 rhgf-1 rimb-1 rpy-1 rskn-2 saeg-1 seb-3 sem-4 shl-1 sipa-1 slo-1
slo-2 snt-1 snt-4 spv-1 syd-1 T12A7.2 T13H5.1 T23F2.2 T28D6.4 T28D6.5 tag-180 tax-6 tbc-16 tmc-1 tom-1 tpa-1 trk-1 trp-1 trp-2 twk-17 twk-2 tyra-3 unc-1 unc-10 unc-103
unc-104 unc-13 unc-14 unc-18 unc-2 unc-36 unc-41 unc-43 unc-49 unc-53 unc-58 unc-64 unc-7 unc-73 unc-77 unc-79 unc-80 unc-82 unc-9 W05H12.1 xbx-5 Y54G2A.26 ZC581.9 zfh-2 ZK265.7
